# metal ion homeostasis

Organism: Mus musculus
Source: miEAA, miRPathDB GO Biological process mature

microRNAs (6):
- mmu-miR-466b-5p
- mmu-miR-466c-5p
- mmu-miR-27a-5p
- mmu-miR-3073a-3p
- mmu-miR-3074-1-3p
- mmu-miR-466o-5p
